# GUUCUGC

Organism: Mus musculus
Source: miEAA, miRBase Seed family mature

microRNAs (1):
mmu-miR-6922-3p
